# KLF14 (KLF transcription factor 14)

Organism: Homo sapiens
Source: ChEA3 tissue library, hematopoietic
Content: genes co-expressed with the factor in samples of this tissue

Co-expressed genes (300):
ALOX12P1, HES7, RP5-875O13.6, CTC1, ARL6IP1P2, HINT3, EMX2, ELK2AP, IGLV3-4, AC004870.5, HTR1A, MAPKAPK5P1, IGLCOR22-2, RP11-677O4.4, HNRNPABP1, PCMTD1P1, MEIOSIN, CNOT7P2, GFY, SLC25A48, SOWAHB, OR4F16, OR4F29, SNX18P14, CTB-60B18.22,
KCNK16, PPM1N, ACTR3BP3, RP11-702C7.2, OPN1MW3, RAC1P9, UBTFL9, RP11-438L7.3, LALBA, RHBDF1P1, CYP2G2P, CELF5, CFAP157, ASS1P5, RP11-451H23.2, AC091493.1, DPP9, GBP1P1, AC064850.4, RPS3AP46, EFR3B, EXOC7P1, RP11-707M1.1, RPL12P23, VWC2L,
CACNA1E, SLC22A8, PGLYRP2, HMGN1P14, LMO3, IFNL4, RP4-799P18.5, TBX10, RPL12P34, ZNF66, OR10G2, USP9YP30, FTHL18P, RP11-536C10.2, RP11-28O3.1, RP11-498E11.2, RP3-437C15.2, AC073150.6, MTND4P11, APOL5, TRBV21OR9-2, CHCHD2P5, COX6CP5, RP11-386G11.11, CTB-186H2.2,
RP11-336A10.7, SLC6A13, UGT1A5, OR6C70, FTH1P27, AC010731.4, DUX4L45, TMEM97P1, TMEM107, CTC-457E21.10, RP11-359H3.4, OR51G2, TOMM22P1, RPL23AP40, CTD-2535P7.1, RP11-481N16.1, KNCN, OR4C1P, ZNF280A, MTCO2P25, CTD-2266L18.1, OR56B3P, ADRB1, ABCG8, RP11-368J21.3,
PABPC1P8, RP11-500M8.6, BRD7P6, SNRPGP2, RP1-66C13.4, SIGLEC18P, KRT8P38, ARHGAP36, NPM1P14, GRIA4, LL22NC03-102D1.16, SCAND3, C9orf57, SDC3, GCM1, RP3-419C19.2, SCUBE1, ADAMTS18, KAAG1, ZNF75A, CTB-54O9.9, CEACAM18, IGHVII-43-1D, RGS7BP, RP11-328J14.2,
AF013593.1, TUBA3C, LGALS13, RP11-160N1.11, MTHFD2P1, RP11-731C17.1, HSPD1P3, CTC-534B23.1, FGF18, RP11-748H22.1, KARS1P2, OR51A5P, NEFHP1, HLA-P, TUBBP8, GPR78, OTOA, LONRF2P2, BCDIN3D, TMC5, KPNA7, IMPDH1P6, PGAM1P4, COX5BP2, YPEL5P1,
RP13-582O9.6, RP11-489C13.1, RNASEH1P1, NXPE2, TTC4P1, RP11-69H7.2, ALG14, GPR85, CYB5AP5, AL121657.4, GS1-259H13.7, RPL3P8, NIP7P2, PHB1P11, SLC35G6, TAGLN2P1, RP1-8B22.2, CSKMT, TRBV6-9, OR56A5, RP11-30M20.1, RP11-846F4.11, PTCHD3, ITIH6, LA16C-60G3.7,
NIPA2P1, THUMPD1P1, SFTPC, OACYLP, KRT74, OSTN, DPP6, TEKTL1, RAC1P1, CYLC1, CT83, RP11-62L10.1, KRT18P45, RP5-874C20.7, OR52E2, OTOP1, CTD-2014N11.3, RTL3, ENPP1, UQCRC2P1, ZNF324B, MTND1P14, RP11-231C18.3, IL36A, IL34,
OR4G2P, IL36G, RP11-361A23.3, DGAT2L7P, ACTR3BP2, ENTR1P1, TMED2, SOX8, AC004386.4, PCNX2, SPDYE20P, CSN1S1, NIFKP4, NMNAT1P4, ST13P2, SLC6A10P, RPS5P7, ARHGAP44, HMGB4, ZNF736P11Y, MDGA2, SNHG32, DPP3P2, GPR35, PSG2,
OR1L6, POU2F3, IFNA7, STPG3, NTMT2, CELF4, NOVA1, SLC25A15P5, ACTN2, AC024067.1, SLC16A11, PPIL6, SIAE, HDGFL1, CTD-2312P21.1, CYP2C18, RP11-360A9.3, AC098817.5, RP11-43P5.1, AC092578.1, RP11-9E13.4, ROR1, PES1P1, NF1P8, RBFOX1,
ANHX, CDKL1, GATA5, TRIM72, SFI1, TFAP2C, OR56B4, SBK2, IL20RA, RP11-451G4.2, AP004290.1, HTR4, SAMD13, BATF2, RAB12, HBZP1, RP11-809N8.6, OFD1P10Y, IL36RN, UBTFL11, OXCT2, RP11-320A16.1, FOXD4L4, OFD1P6Y, AZGP1P1,
PDGFA, RP11-93O17.2, FCRLB, SLC34A3, CH507-9B2.2, CHST5, H2AC25, ADI1, CGB3, MROH2A, RP11-864N7.1, LHX8, IGLVVI-25-1, ANO7L1, RBMY2EP, MSX1, KLLN, MEMO1P4, RP11-536P16.8, RP1-215K18.4, RP11-21I4.2, RP1-154J13.3, RP11-54P19.1, NKX1-1, RP11-536P16.4
